microRNA set: activation of cysteine-type endopeptidase activity involved in apoptotic process
Species: Mus musculus
Database: miEAA, miRPathDB GO Biological process mature

microRNAs (1):
mmu-miR-654-5p
